# PSG11

Organism: Homo sapiens
Source: miEAA, miRTarBase mature

microRNAs (8):
hsa-miR-1825, hsa-miR-4635, hsa-miR-3616-5p, hsa-miR-4670-3p, hsa-miR-199a-5p, hsa-miR-573, hsa-miR-199b-5p, hsa-miR-4540
